myeloid cell differentiation
Homo sapiens, miEAA, miRPathDB GO Biological process mature

microRNAs (79):
- hsa-miR-101-3p
- hsa-miR-451a
- hsa-miR-494-3p
- hsa-miR-222-3p
- hsa-miR-30a-3p
- hsa-miR-181a-5p
- hsa-miR-125b-5p
- hsa-miR-1-3p
- hsa-miR-27a-3p
- hsa-miR-582-5p
- hsa-miR-199a-5p
- hsa-miR-17-5p
- hsa-miR-324-3p
- hsa-miR-205-5p
- hsa-miR-20a-5p
- hsa-miR-135a-5p
- hsa-miR-125a-5p
- hsa-miR-744-5p
- hsa-miR-6885-5p
- hsa-miR-942-5p
- hsa-miR-182-5p
- hsa-miR-6838-5p
- hsa-miR-519d-3p
- hsa-miR-92a-1-5p
- hsa-miR-221-3p
- hsa-miR-378a-3p
- hsa-miR-138-5p
- hsa-miR-4328
- hsa-miR-29a-3p
- hsa-miR-218-5p
- hsa-miR-145-5p
- hsa-miR-186-5p
- hsa-miR-148a-3p
- hsa-miR-130a-3p
- hsa-miR-302b-5p
- hsa-miR-152-3p
- hsa-miR-107
- hsa-miR-15b-5p
- hsa-miR-210-3p
- hsa-miR-15a-5p
- hsa-miR-607
- hsa-miR-195-5p
- hsa-miR-424-5p
- hsa-miR-19a-3p
- hsa-miR-106a-5p
- hsa-miR-574-3p
- hsa-miR-1181
- hsa-miR-92a-3p
- hsa-miR-128-3p
- hsa-miR-34b-5p
- hsa-miR-93-5p
- hsa-miR-22-3p
- hsa-miR-497-5p
- hsa-miR-200c-3p
- hsa-miR-34a-5p
- hsa-miR-652-3p
- hsa-miR-199a-3p
- hsa-miR-21-5p
- hsa-miR-23b-3p
- hsa-miR-196b-5p
- hsa-miR-675-5p
- hsa-miR-223-3p
- hsa-miR-135b-5p
- hsa-miR-302d-5p
- hsa-miR-200a-3p
- hsa-miR-130b-3p
- hsa-miR-449a
- hsa-miR-18a-5p
- hsa-miR-126-5p
- hsa-miR-106b-5p
- hsa-miR-29b-3p
- hsa-miR-30c-5p
- hsa-miR-27b-3p
- hsa-miR-146a-5p
- hsa-miR-320c
- hsa-miR-126-3p
- hsa-miR-9-5p
- hsa-miR-20b-5p
- hsa-miR-155-5p
